glucosyltransferase activity
Mus musculus, Gene Ontology annotations

Catalysis of the transfer of a glucosyl group to an acceptor molecule, typically another carbohydrate or a lipid.

Identifier: GO:0046527
Parent terms: is a hexosyltransferase activity
Child terms with annotated genes: dolichyl-phosphate-glucose-glycolipid alpha-glucosyltransferase activity (3); procollagen glucosyltransferase activity (1); alpha-1,4-glucan glucosyltransferase (NDP-glucose donor) activity (3); UDP-glucosyltransferase activity (15)
Aspect: molecular function
Evidence codes: IBA biological aspect of ancestor; IDA direct assay; IEA electronic annotation; IMP mutant phenotype; ISO sequence orthology

Genes annotated directly (4):
- Alg6 (ALG6 alpha-1,3-glucosyltransferase): enables, ISO; IEA
- Gba1 (glucosylceramidase beta 1): enables, IDA PMID:24211208; IEA; ISO
- Poglut1 (protein O-glucosyltransferase 1): enables, IMP (occurs in liver) PMID:21490058; ISO; IEA
- Gba2 (glucosidase beta 2): enables, IDA PMID:17080196; IDA PMID:26724485

Genes annotated directly: enables, IBA (4):
- Glt8d1 (glycosyltransferase 8 domain containing 1)
- Glt8d2 (glycosyltransferase 8 domain containing 2)
- Poglut2 (protein O-glucosyltransferase 2)
- Poglut3 (protein O-glucosyltransferase 3)

Further genes annotated to more specific terms (15):
Alg10, Alg5, Alg8, B3glct, Epm2a, Gyg1, Gys1, Gys2, Plod3, Ugcg, Uggt1, Uggt2, Ugt3a1, Ugt3a2, Ugt8a
